protein polymerization
Arabidopsis thaliana, Gene Ontology annotations

The process of creating protein polymers, compounds composed of a large number of component monomers; polymeric proteins may be made up of different or identical monomers. Polymerization occurs by the addition of extra monomers to an existing poly- or oligomeric protein.

Identifier: GO:0051258
Synonyms: protein polymer biosynthesis; protein polymer biosynthetic process; protein polymer formation
Parent terms: is a protein-containing complex assembly
Child terms with annotated genes: actin filament polymerization (10); microtubule polymerization (18)
Aspect: biological process
Evidence codes: IDA direct assay; IEA electronic annotation

Genes annotated directly (8):
- AMT1;1 (ammonium transporter 1;1): acts upstream of or within, IDA PMID:17293878
- AT1G05577 (UPSTREAM OF FLC protein (DUF966)): involved in, IDA PMID:32004461; IEA
- AT2G28150 (UPSTREAM OF FLC protein (DUF966)): involved in, IDA PMID:32004461; IEA
- AT3G46110 (UPSTREAM OF FLC-like protein (DUF966)): involved in, IDA PMID:32004461; IEA
- AT5G10150 (UPSTREAM OF FLC protein (DUF966)): involved in, IDA PMID:32004461; IEA
- AT5G59790 (UPSTREAM OF FLC protein (DUF966)): involved in, IDA PMID:32004461; IEA
- BGLU18 (beta glucosidase 18): involved in, IDA PMID:16990135
- NBR1 (ubiquitin-associated (UBA)/TS-N domain-containing protein / octicosapeptide/Phox/Bemp1 (PB1) domain-containing protein): acts upstream of or within, IDA PMID:21606687

Further genes annotated to more specific terms (28):
- ADF9 (actin depolymerizing factor 9)
- arpc2b (actin-related protein C2B)
- ARPC4 (binding protein)
- AT1G19835 (filament-like protein (DUF869))
- AT1G20570 (Spc97 / Spc98 family of spindle pole body (SBP) component)
- AT1G23790 (dicer-like protein (DUF936))
- AT1G70340 (dicer-like protein (DUF936))
- AT3G43610 (Spc97 / Spc98 family of spindle pole body (SBP) component)
- AT5G17410 (Spc97 / Spc98 family of spindle pole body (SBP) component)
- AUG2 (HAUS augmin-like complex subunit)
- BRK1 (BRICK1)
- CHUP1 (Hydroxyproline-rich glycoprotein family protein)
- CRK
- DIS2 (Arp2/3 complex, 34 kD subunit p34-Arc)
- emb1427 (Spc97 / Spc98 family of spindle pole body (SBP) component)
- FH4 (formin homologue 4)
- Fh5 (formin homology5)
- GCP2 (gamma-tubulin complex protein 2)
- GCP4 (GAMMA-TUBULIN COMPLEX PROTEIN 4)
- GIP1
- GIP2 (mitotic-spindle organizing 1B-like protein (DUF3743))
- MAP65-1 (microtubule-associated proteins 65-1)
- MAP65-5 (microtubule-associated protein 65-5)
- MOR1 (ARM repeat superfamily protein)
- PLE (Microtubule associated protein (MAP65/ASE1) family protein)
- PRF3 (profilin)
- SPC98 (spindle pole body component 98)
- TUBG1 (gamma-tubulin)
